# hry (hairy)

Organism: Drosophila melanogaster
Source: GTRD 18.06
Method: at least one ChIP-seq meta-cluster of the factor in the promoter, -1000 to +100 bp from the transcription start site

Bound genes (1192):
tRNA:Leu-TAA-2-1, yki, Lapsyn, tyn, elav, CG7183, wtrw, prtp, CG3699, CG43139, C1GalTA, Pal1, lncRNA:CR46210, CG14968, psidin, Hsp83, CG17982, PXo, Mtap, Cbs, FBgn0086047, didum, CG2145, CG13482, CG43069,
srp, CG10077, Mur29B, CG14965, ITP, lncRNA:CR42794, CG11655, CG2200, Piezo, RabGGTa, sotv, CG43658, Msp300, Hmt4-20, fiz, CG13671, chif, CG3698, sphe, Syx16, tzn, asRNA:CR44996, jigr1, CG4497, CG14671,
asRNA:CR45136, SMC6, GILT2, CG13018, CG7330, Icmt, CG9555, TwdlU, CG7208, CG31174, CG12310, Wdr37, faf, gro, Fbw5, CG11596, Cpr, Gmd, rdgC, Cyp4d20, CG44569, CG42542, lncRNA:CR44776, CG3588, CG10467,
HmgZ, twf, CG17294, bel, CG7379, lncRNA:roX1, nw, CG4743, CG5846, CG3270, CG15093, Cnep1r2, alt, Ten-a, Gs2, Msr-110, caly, CG2772, St2, CG32590, CG31952, pont, Mon1, CNT2, rdgBbeta,
Gprk2, phr6-4, Kmn2, FBgn0014002, tamo, CG31259, Aldh7A1, Lip4, DIP1, Spn42Dc, RpS21, CG17726, Nadk1a, lncRNA:CR44149, CG18622, chb, E(spl)m7-HLH, lncRNA:CR45234, CG7342, CG13921, CG8997, CG14762, kuz, zf30C, CG8142,
snoRNA:Psi28S-1232, Kdm2, velo, FBgn0037636, CCT8, lncRNA:CR45585, Pdrg1, Br140, CG13933, mrn, CG3609, Cyp6a2, Atg12, Ama, CG31262, pds5, spri, CG31076, RpS5a, wdn, magu, Idua, CG10602, tmod, CG7328,
pirk, Jheh3, lncRNA:CR44971, Nup98-96, AGO1, RluA-1, CG12535, PHDP, Akt, asRNA:CR44972, Irbp18, mIF2, CG10431, PIG-L, CG17574, FucTA, Adck1, CG2698, CG10962, lncRNA:CR44636, sm, pre-mod(mdg4)-C, Ing5, CG8320, lncRNA:CR44709,
AnxB10, CG15096, bbg, CG6000, IntS6, FBgn0259822, pnut, RNaseZ, Mad, CG9815, E(z), Rsbp15, CG1227, CG7627, btsz, CG12118, Nmda1, lncRNA:CR44895, tRNA:Tyr-GTA-2-1, Ykt6, NLaz, yps, CG7362, lncRNA:CR32660, Fatp2,
mgr, tutl, CG7369, MCTS1, cm, sp3, AMPdeam, CG15747, snoRNA:Psi28S-3327a, Hmbs, Hs2st, sub, CG1572, Neos, CG18480, Treh, twz, CG5541, Dad1, scrib, Bhmt, CG12290, mirr, SCaMC, CG2816,
CG44000, Apoltp, PNPase, CG11309, MtnD, CG17028, Pde8, Sugb, CG13919, CG10062, PAPLA1, Acat1, CG1774, CG34126, Lmpt, lncRNA:CR32636, CG9948, Ets96B, ap, CG1907, CG10433, CG42363, Top1, pigs, CG3740,
GNBP2, lncRNA:Hsromega, spz, lncRNA:CR42657, Hexo2, Inx7, l(3)72Dn, Acbp1, CG42353, CG31886, CG45089, brwl, E(spl)m2-BFM, CG7556, asRNA:CR43964, CG32182, CG3919, CG3792, cnc, Uba2, CG8046, CG10165, CG7694, Arl1, CG1785,
raw, Pi3K21B, ninaG, Aptx, CG7220, tfc, lncRNA:CR44933, Lpin, Kah, CG6415, CG31431, CG12643, CG33170, Jhbp2, lncRNA:CR44723, CG2765, mask, CG32115, Mgstl, Drip, Fbxl4, Incenp, capu, CG6345, Dus2,
lectin-21Ca, CG34056, sloth2, PIG-G, sol, Gr32a, pre-mod(mdg4)-AE, 140up, scaRNA:MeU5-C46, Smyd3, Nost, Nepl12, CG12523, Pkc98E, Rac2, CG9331, Charon, tth, CG5853, Lipt1, Hs3st-A, CG3655, sloth1, CG10527, Sarm,
CG10747, lncRNA:CR46061, CG7720, Ldh, E(spl)mdelta-HLH, D19A, Pex11ab, CG10098, stg, CG5098, Ugt301D1, Ino80, Glut1, ome, lncRNA:CR44762, shep, tty, CG8188, CG42394, Wdr62, lncRNA:CR44741, lncRNA:CR43626, ver, CG43736, Dic1,
chk, Rap1, Dup99B, SCOT, CG32100, Dh31-R, Pkn, CG18581, lncRNA:CR43716, Utx, CG4928, CG1607, FBgn0264816, LpR1, Sgs1, CG13566, lncRNA:CR34335, CG4914, Jheh1, lncRNA:CR44699, CG34417, Tmx3, CG2017, Dph1, CG13605,
MFS1, CG14610, CG5611, mRpL20, cu, tnc, CG13384, Cpr47Ed, Corp, Gpat4, CG4709, CG2004, lncRNA:CR31044, lncRNA:CR45595, RpL32, Chi, mys, mRpL24, klar, CG32512, CG42837, CG1620, CG13896, Tak1, p115,
nej, barc, lncRNA:CR45660, Nup35, CG7943, mlt, Syx1A, dup, Ugt302K1, CG13082, Lamtor3, Rtel1, CG33155, CG31176, ND-75, bic, Anp, CG7099, lncRNA:CR44945, CG12909, Spn42Db, be, Tmem63, Spred, Nadk2,
CG10237, lncRNA:CR44605, CG15646, Ppcs, CG8051, Nipped-A, CG18128, CG9981, CG1635, Pdp, trol, CG43121, CG17570, Ppa, MEP-1, Fam92, Fas2, Src64B, CG5535, CG14258, spn-B, Gapdh2, hdm, Sirt6, CG17261,
Arl5, t-cup, Ciao1, kirre, Sk2, Ns2, CG10584, CG30411, SoYb, row, Edem1, aru, tRNA:Gln-TTG-2-1, Obp83g, Hsp60A, CG5888, RpL18A, Arp5, Brf, pre-mod(mdg4)-W, CG33169, CG4887, CG5910, CG11162, GrlHz,
Zfrp8, Nrx-1, PGRP-LB, Hpr1, CG42335, esn, Fhos, chn, lncRNA:CR43399, CG1662, imd, CR15345, chas, MtnE, OtopLa, FBgn0086030, B4, CG5292, CG13390, sni, yem, Tsp66E, CG32407, lncRNA:CR44097, mts,
Phs, CG8773, CAH3, loj, nebu, Osi24, CG31778, Setd3, CG1764, Npc1b, IP3K2, Lon, Tsp42El, Cpsf100, mthl5, PolD2, rux, lqfR, CG3104, Ipk2, Sqor, fng, MESR4, Cht11, moody,
mir-2491, Mcad, CG45065, FBgn0265180, CG1208, lncRNA:CR43611, hfw, CG12316, conv, CG32369, Duox, milt, Jon25Bii, Rbf2, Ir94h, POSH, lncRNA:CR45693, Keap1, HP1b, CG12301, mir-4981, lncRNA:CR44760, Rbsn-5, SPoCk, ptc,
CG13631, CG42694, lncRNA:CR45277, tRNA:Asp-GTC-1-4, CG12299, Stt3A, CG9021, Abcd1, mfr, CG31697, Rab5, lncRNA:CR44148, Mayo, CG7565, Cds, px, sut1, CG11357, CG9471, CG10660, Mnr, CG1632, GstE12, ds, bru2,
CG8419, Rok, Tob, CG10903, Dtwd2, SLC5A11, tRNA:Gly-GCC-1-6, FBgn0086031, pes, Hex-A, tRNA:Glu-CTC-3-1, RpL18, TfAP-2, lncRNA:CR45820, CG45064, CARPB, lncRNA:CR45568, Cipc, Cnx99A, Rsod, CG31875, Ptpmeg2, lilli, CG5254, lncRNA:CR43940,
mRpL41, Rhp, bcd, CG2921, CG3009, amon, bves, Alh, tkv, TRAM, smg, Pez, Ctl2, CG2003, Hydr1, CG30339, CG5758, P5CDh1, pre-mod(mdg4)-AB, Trf4-1, CG4408, Rab39, SLC22A, Flo2, Pyroxd1,
CG34221, Gfat2, GLS, CG14085, CG43102, out, CG5757, hebe, CG5160, CG43192, CG2258, MFS18, Spn100A, lncRNA:CR44133, lncRNA:CR44222, mEFTs, CG1902, RPA1, alphaCOP, CG13323, FBgn0028336, CG42245, RasGAP1, CG15390, CG43814,
Miro, asRNA:CR45827, CG4313, CG7737, InR, app, CG32767, GstT4, NK7.1, CG5805, CR14033, Cyp310a1, CG16721, L2HGDH, Adgf-A2, Nepl20, ASPP, X11Lbeta, dpr20, CG8004, eEF5, CG2930, lncRNA:CR44546, eIF2Bbeta, CG15905,
CG8079, mal, Agpat2, FBgn0265191, E(spl)mbeta-HLH, CG9522, Reph, SkpA, CG10621, CG32687, Tango2, CG5645, pico, beta4GalNAcTB, asRNA:CR45928, Moca-cyp, fray, H2.0, tank, sdt, lncRNA:CR44032, unc-5, Fkbp14, Atet, slv,
CG17896, HERC2, Ugt302E1, CG14440, Svil, CG4592, CG8420, CG7988, ND-ASHI, CG34206, RanGAP, Hsc70-4, CG3253, CG7601, tRNA:Ile-AAT-1-9, ReepA, Usp30, CG3437, Regnase-1, lncRNA:CR44712, CG14441, vers, ine, Liprin-gamma, CG43051,
CG1532, CG7564, CG4161, betaggt-I, swa, CG14642, DNaseII, Dpit47, EMC6, Sptz, Kank, CG32856, CG34309, Glt, Fmo-1, snoRNA:Psi28S-2626, Elp6, CG40228, CG33465, Rad51D, CG14817, CG13101, Cyp12a4, ttm50, mam,
E(spl)m4-BFM, fws, Gmppa, Pfrx, CG3552, Abi, Reck, Obp99b, CG5246, CG45061, snoRNA:Me28S-A1666a, Polr3E, nkd, Mkk4, Tina-1, kri, Bulli, CG34347, Prosalpha6, dpa, Amun, Rcd-1, CG12194, CG32243, CG2656,
sdk, snoRNA:Irbp-a, Epg5, CG10418, ed, lute, CG13850, asRNA:CR44431, Cht7, Dif, CG1602, CG15027, MYPT-75D, M7BP, pre-mod(mdg4)-U, myd, hoe2, snoRNA:Me28S-G3081a, Sgt, ZnT63C, CG16762, lncRNA:CR45444, C3G, CG7386, Sgs5,
Dbct, mrj, CG10958, par-6, CG43120, Ptp99A, mip130, Timp, Spase22-23, CG2712, CG42260, Karl, CG2608, lncRNA:CR45888, CG11710, mgl, RpS28b, lncRNA:CR44893, Hr96, mdu, CG13360, CG11737, PlexA, Coa8, P5cr-2,
CG6330, CG17075, Ent2, east, CG8100, lncRNA:CR44498, lncRNA:CR44441, lncRNA:CR45593, CBP, Gcn5, lncRNA:CR45643, bgcn, peb, lncRNA:CR31840, FBgn0037726, MAN1, trio, l(1)G0320, Tsp5D, CG31807, csw, CG10555, pre-mod(mdg4)-X, Uhg1, CG10694,
B52, CG2211, Ucp4A, ph-p, PH4alphaSG2, Myd88, Nrg, CG4658, rdgB, CG11964, snoRNA:Me28S-A3407a, Ide, CG31789, Reg-5, RIC-3, CG34305, Best2, CG12116, scaRNA:MeU1b-A234, Ndf, Ank2, Snx21, CG31650, Ca-alpha1T, lncRNA:CR44547,
ClC-a, jagn, Dp1, dsd, Irbp, Atg2, CG5439, brm, CG4496, fw, C15, blw, Gorab, CG7896, CG9399, l(3)04053, veil, CG46303, sle, Ugalt, HPS1, SLIRP2, FBgn0259700, CG7632, Syx4,
prage, MFS10, lncRNA:CR43963, lncRNA:CR43883, CG6204, lncRNA:CR44936, pod1, lncRNA:CR45627, APP-BP1, sty, CIA30, pre-mod(mdg4)-Y, Eogt, pre-mod(mdg4)-AD, FBgn0026370, CG3638, CG15255, CG3032, Sou, CG3434, Chchd2, Unr, Ac78C, sr, mbc,
Ttc19, Kpc1, lncRNA:CR43130, RhoGAP16F, asRNA:CR46264, lncRNA:CR45399, UK114, Idgf6, CG7453, stwl, Nplp1, pre-mod(mdg4)-V, fz3, CG44838, Hrb87F, papi, ppk29, CG2246, mir-4975, Rrp1, PIG-F, CG5555, lncRNA:CR44651, CG15822, loco,
CG14818, CG34288, pck, GlcT, CG31808, CG11267, Rdh1, CG8665, CG17778, CG34038, CG13016, CG7860, CG33116, Root, Mkp3, CG43078, Tusp, lncRNA:CR45280, CG14805, lncRNA:CR44365, Traf4, Phyhd1, CG41128, CG46339, Sema1a,
CG4558, lncRNA:CR45650, CG12935, AANATL7, RpS19a, Calx, Rnp4F, bbx, CG4049, PAN2, Acn, Abca3, lncRNA:CR46075, Pits, CG14100, CG10947, CG6550, aralar1, BEAF-32, mdy, RhoGDI, Coq7, Tet, Sodh2, Mhcl,
Acsf2, lncRNA:CR43126, CG32808, CG8892, eIF6, pasi1, ND-24, CG31871, CG14434, GATAe, Mppe, Dhc36C, lncRNA:CR44421, CG15894, mRpS2, CG10147, lncRNA:CR44096, asRNA:CR45682, RpS7, in, CG8531, uno, Mccc1, Acsx4, CR43100,
cold, Sgsf, sick, CG12499, Kal1, CG31729, CG10413, CngA, Got2, CG15784, RpS15Aa, mRpL53, Vha16-5, snoRNA:291, Ada3, lncRNA:CR44684, deltaCOP, Hers, scat, RhoGAP19D, S6k, Tsp42Eq, Dys, Tpr2, CG45544,
Aef1, Lip3, subdued, CG9498, asRNA:CR32224, CG6044, CG12093, Dpp10, KrT95D, CG45092, Toll-9, CG7536, org-1, E(spl)m3-HLH, rost, CG42808, glob1, lncRNA:CR44994, CG2126, yin, CG6231, sds22, GNBP1, fkh, ND-MNLL,
Hsc70-5, Prp39, Trl, mri, toc, CG44001, Mtl, Polr2B, CG4766, CG44098, CG14984, Acf, pbl, Helz, Tsp42Er, MICAL-like, Atpalpha, CG7458, CG30349, Sptr, CG42747, NTPase, asRNA:CR43243, asRNA:CR42254, CG11898,
Sfmbt, CG9171, CG1812, CG15043, asRNA:CR43257, U4-U6-60K, CG1142, RhoBTB, CG45060, lncRNA:CR44503, CG4593, RapGAP1, HP6, sls, Trmt6, CG4829, osp, Mal-A5, CG13501, ZnT77C, Pgant9, lncRNA:CR44748, CG42362, D2hgdh, regucalcin,
garz, asRNA:CR44031, jbug, CG9147, Mcm2, lncRNA:CR44763, RpS4, CG34376, fliI, can, lncRNA:CR44635, hry, Hnf4, Alg3, DhpD, CG4297, lncRNA:TS2, RpL17, CG31869, cry, CG13898, Rme-8, CG10931, jing, CG11899,
CG8306, corolla, lncRNA:CR43700, Mur2B, PGRP-SC2, Slu7, Rack1, Ype, peng, usp, conu, CG4860, CG4586, tRNA:Leu-CAA-2-2, Ac13E, gammaTub23C, CG13126, Gmap, CG42269, dnc, Idh3g, Atf3, CG7246, pre-mod(mdg4)-E, SK,
X11L, Mks1, AIMP1, NFAT, MED15, asRNA:CR44427, tup, ImpE3, CG31102, Nepl19, lncRNA:CR44092, fs(1)h, aph-1, FucTB, CG8841, CG17104, Npc1a
